Gene set: mrna catabolic process
Species: Homo sapiens
Database: Harmonizome dataset GO Biological Process Annotations 2015
Description: The chemical reactions and pathways resulting in the breakdown of mRNA, messenger RNA, which is responsible for carrying the coded genetic 'message', transcribed from DNA, to sites of protein assembly at the ribosomes. (Gene Ontology, GO_0006402)
Link: http://amigo.geneontology.org/amigo/term/GO:0006402
Set type: biological process

Genes (190):
AGO1, AGO3, AGO4, ATM, CASC3, CNOT1, CNOT10, CNOT11, CNOT12, CNOT2, CNOT3, CNOT4, CNOT6, CNOT6L, CNOT7, CNOT8, CNOT9, CSDE1, CTIF, DCP1A, DCP1B, DCP2, DCPS, DDX6, DHX34,
DIS3, DIS3L, DIS3L2, DXO, EDC3, EDC4, EIF3E, EIF4A1, EIF4A2, EIF4A3, EIF4B, EIF4E, EIF4G1, ERI1, ERN1, ETF1, EXOSC1, EXOSC10, EXOSC2, EXOSC3, EXOSC4, EXOSC5, EXOSC6, EXOSC7, EXOSC8,
EXOSC9, GSPT1, GSPT2, KHSRP, LSM1, LSM2, LSM3, LSM4, LSM5, LSM6, LSM7, MAGOH, MLH1, MTPAP, NANOS2, NBAS, NCBP1, NCBP2, NOCT, NUDT16, PABPC1, PAIP1, PAN2, PAN3, PARN,
PATL1, PELO, PNPT1, PNRC2, POLR2D, POLR2G, PPP2CA, PPP2R1A, PPP2R2A, PYM1, RBM8A, RC3H1, RNH1, RNPS1, RPL10, RPL10A, RPL11, RPL12, RPL13, RPL13A, RPL14, RPL15, RPL18, RPL18A, RPL19,
RPL21, RPL22, RPL23, RPL23A, RPL24, RPL26, RPL26L1, RPL27, RPL27A, RPL28, RPL29, RPL3, RPL30, RPL31, RPL32, RPL34, RPL35, RPL35A, RPL36, RPL36A, RPL37, RPL37A, RPL38, RPL39, RPL3L,
RPL4, RPL41, RPL5, RPL6, RPL7, RPL7A, RPL8, RPL9, RPLP0, RPLP1, RPLP2, RPS10, RPS11, RPS12, RPS13, RPS14, RPS15, RPS15A, RPS16, RPS17, RPS18, RPS19, RPS2, RPS20, RPS21,
RPS23, RPS24, RPS25, RPS27, RPS27A, RPS28, RPS29, RPS3, RPS3A, RPS4X, RPS4Y1, RPS5, RPS6, RPS7, RPS8, RPS9, RPSA, SMG1, SMG5, SMG6, SMG7, SMG8, SMG9, SUPV3L1, TENT2,
TENT4B, THRAP3, TUT1, TUT4, TUT7, UBA52, UPF1, UPF2, UPF3A, UPF3B, XRN1, ZFP36, ZFP36L1, ZFP36L2, ZHX2
